Organism: Homo sapiens
Source: Gene Ontology annotations
Aspect: cellular component
Evidence codes: IBA biological aspect of ancestor; IDA direct assay; IEA electronic annotation

Genes annotated directly (6):
- NOP53 (NOP53 ribosome biogenesis factor): located in, IDA PMID:27729611
- UTP15 (UTP15 small subunit processome component): located in, IDA PMID:24219289
- EIF3L (eukaryotic translation initiation factor 3 subunit L): located in, IEA
- UTP4 (UTP4 small subunit processome component): located in, IDA; IDA PMID:24219289
- WDR43 (WD repeat domain 43): located in, IDA PMID:24219289; IEA
- TAF1C (TATA-box binding protein associated factor, RNA polymerase I subunit C): is active in, IBA | located in, IDA

Genes annotated directly: located in, IDA; IEA (4):
FBL, FBLL1, TOP1, UBTF

Genes annotated directly: located in, IDA (98):
- AFF4 (ALF transcription elongation factor 4)
- AKNA (AT-hook transcription factor)
- APEX2 (apurinic/apyrimidinic endodeoxyribonuclease 2)
- ATF6 (activating transcription factor 6)
- BCL9L (BCL9 like)
- BNC2 (basonuclin zinc finger protein 2)
- BTBD10 (BTB domain containing 10)
- CAMK4 (calcium/calmodulin dependent protein kinase IV)
- CASP6 (caspase 6)
- CDCA7L (cell division cycle associated 7 like)
- CDK7 (cyclin dependent kinase 7)
- CEMIP (cell migration inducing hyaluronidase 1)
- CHCHD1 (coiled-coil-helix-coiled-coil-helix domain containing 1)
- CNTNAP5 (contactin associated protein family member 5)
- COIL (coilin)
- CSNK2B (casein kinase 2 beta)
- DCAF1 (DDB1 and CUL4 associated factor 1)
- DEAF1 (DEAF1 transcription factor)
- DEPDC1 (DEP domain containing 1)
- DKC1 (dyskerin pseudouridine synthase 1)
- DSN1 (DSN1 component of MIS12 kinetochore complex)
- EEF1D (eukaryotic translation elongation factor 1 delta)
- EN2 (engrailed homeobox 2)
- ESRRA (estrogen related receptor alpha)
- EXOSC8 (exosome component 8)
- FKBP6 (FKBP prolyl isomerase family member 6 (inactive))
- FOXA1 (forkhead box A1)
- FOXJ2 (forkhead box J2)
- FOXL2NB (FOXL2 neighbor)
- GAR1 (GAR1 ribonucleoprotein)
- GTF3C3 (general transcription factor IIIC subunit 3)
- HEATR1 (HEAT repeat containing 1)
- HOXB5 (homeobox B5)
- INO80C (INO80 complex subunit C)
- IP6K1 (inositol hexakisphosphate kinase 1)
- IP6K2 (inositol hexakisphosphate kinase 2)
- KDM4A (lysine demethylase 4A)
- KLF6 (KLF transcription factor 6)
- KMT5B (lysine methyltransferase 5B)
- LEO1 (LEO1 component of Paf1/RNA polymerase II complex)
- METTL5 (methyltransferase 5, N6-adenosine)
- MLLT1 (MLLT1 super elongation complex subunit)
- MUS81 (MUS81 structure-specific endonuclease subunit)
- NFIB (nuclear factor I B)
- NFIC (nuclear factor I C)
- NFKBIE (NFKB inhibitor epsilon)
- NHEJ1 (non-homologous end joining factor 1)
- NOLC1 (nucleolar and coiled-body phosphoprotein 1)
- NONO (non-POU domain containing octamer binding)
- NOP56 (NOP56 ribonucleoprotein)
- NOP58 (NOP58 ribonucleoprotein)
- NR4A1 (nuclear receptor subfamily 4 group A member 1)
- NUAK1 (NUAK family kinase 1)
- ORC6 (origin recognition complex subunit 6)
- PAF1 (PAF1 component of Paf1/RNA polymerase II complex)
- PAK6 (p21 (RAC1) activated kinase 6)
- PARP1 (poly(ADP-ribose) polymerase 1)
- PLRG1 (pleiotropic regulator 1)
- POLR1A (RNA polymerase I subunit A)
- POLR1B (RNA polymerase I subunit B)
- POLR1C (RNA polymerase I and III subunit C)
- POLR1E (RNA polymerase I subunit E)
- POLR1F (RNA polymerase I subunit F)
- POLR1G (RNA polymerase I subunit G)
- POLR1H (RNA polymerase I subunit H)
- POLR2F (RNA polymerase II, I and III subunit F)
- POLR2K (RNA polymerase II, I and III subunit K)
- PPARA (peroxisome proliferator activated receptor alpha)
- PSPC1 (paraspeckle component 1)
- RAE1 (ribonucleic acid export 1)
- RGS22 (regulator of G protein signaling 22)
- RNMT (RNA guanine-7 methyltransferase)
- RPL21 (ribosomal protein L21)
- SAP30L (SAP30 like)
- SESN1 (sestrin 1)
- SMAD7 (SMAD family member 7)
- SMARCA4 (SWI/SNF related BAF chromatin remodeling complex subunit ATPase 4)
- SMARCA5 (SNF2 related chromatin remodeling ATPase 5)
- SMARCB1 (SWI/SNF related BAF chromatin remodeling complex subunit B1)
- SMUG1 (single-strand-selective monofunctional uracil-DNA glycosylase 1)
- STAG2 (STAG2 cohesin complex component)
- STOX1 (storkhead box 1)
- TAF4B (TATA-box binding protein associated factor 4b)
- TAX1BP3 (Tax1 binding protein 3)
- TCOF1 (treacle ribosome biogenesis factor 1)
- THYN1 (thymocyte nuclear protein 1)
- TIAM2 (TIAM Rac1 associated GEF 2)
- TRAF4 (TNF receptor associated factor 4)
- TRIM41 (tripartite motif containing 41)
- TTF1 (transcription termination factor 1)
- UBE2N (ubiquitin conjugating enzyme E2 N)
- URB1 (URB1 ribosome biogenesis factor)
- USP44 (ubiquitin specific peptidase 44)
- WDR33 (WD repeat domain 33)
- YY1 (YY1 transcription factor)
- ZNF112 (zinc finger protein 112)
- ZNF174 (zinc finger protein 174)
- ZNF385B (zinc finger protein 385B)

GO term: fibrillar center
A structure found most metazoan nucleoli, but not usually found in lower eukaryotes; surrounded by the dense fibrillar component; the zone of transcription from multiple copies of the pre-rRNA genes is in the border region between these two structures.
Identifier: GO:0001650
Synonyms: fibrillar centre
Parent terms: is a cellular anatomical structure; part of nucleolus
